inclusion body myopathy with early-onset Paget disease of bone with or without frontotemporal dementia 2
Xenopus tropicalis, Alliance of Genome Resources disease annotations

An inclusion body myopathy with Paget disease of bone and frontotemporal dementia that has material basis in heterozygous mutation in HNRPA2B1 on 7p15.2.

Identifier: DOID:0111384
Synonyms: IBMPFD2; Inclusion Body Myopathy with Early-Onset Paget Disease with or without Frontotemporal Dementia 2; MSP2; multisystem proteinopathy 2
Parent terms: is a autosomal dominant disease; is a inclusion body myopathy with Paget disease of bone and frontotemporal dementia
Evidence codes: IEA electronic annotation

Associated genes (1):
- hnrnpa2b1 (heterogeneous nuclear ribonucleoprotein A2/B1): implicated via orthology, IEA based on HNRNPA2B1 (Hsa)
